GO term: cortical microtubule plus-end
Species: Mus musculus
Database: Gene Ontology annotations
Description: The plus-end of a cortical microtubule.
Identifier: GO:1903754
Synonyms: cortical microtubule plus end
Parent terms: is a cytoplasmic microtubule plus-end; part of cortical microtubule
Aspect: cellular component
Evidence codes: ISO sequence orthology

Genes annotated directly (2):
- Clasp2 (CLIP associating protein 2): located in, ISO
- Pde4dip (phosphodiesterase 4D interacting protein (myomegalin)): colocalizes with, ISO
